Organism: Homo sapiens
Source: Enrichr library Orphanet Augmented 2021
Set type: genes associated with a disease
Resource: http://www.orphadata.org/

Genes (101):
- ANKRD26 (ankyrin repeat domain 26)
- AQR (aquarius intron-binding spliceosomal factor)
- ATAD5 (ATPase family AAA domain containing 5)
- ATRX (ATRX chromatin remodeler)
- BCLAF1 (BCL2 associated transcription factor 1)
- BDP1 (BDP1 general transcription factor IIIB subunit)
- BPTF (bromodomain PHD finger transcription factor)
- CASP8AP2 (caspase 8 associated protein 2)
- CCAR1 (cell division cycle and apoptosis regulator 1)
- CCDC14 (coiled-coil domain containing 14)
- CCDC18 (coiled-coil domain containing 18)
- CDC5L (cell division cycle 5 like)
- CEP135 (centrosomal protein 135)
- CEP152 (centrosomal protein 152)
- CEP290 (centrosomal protein 290)
- CEP295 (centrosomal protein 295)
- CEP350 (centrosomal protein 350)
- CEP57 (centrosomal protein 57)
- CEP83 (centrosomal protein 83)
- CSPP1 (centrosome and spindle pole associated protein 1)
- DDX18 (DEAD-box helicase 18)
- DDX46 (DEAD-box helicase 46)
- DDX52 (DExD-box helicase 52)
- DHX36 (DEAH-box helicase 36)
- DIS3 (DIS3 exosome endoribonuclease and 3'-5' exoribonuclease)
- DNAJC2 (DnaJ heat shock protein family (Hsp40) member C2)
- EIF3A (eukaryotic translation initiation factor 3 subunit A)
- ESF1 (ESF1 nucleolar pre-rRNA processing protein)
- FAM133B (family with sequence similarity 133 member B)
- FANCM (FA complementation group M)
- HAUS6 (HAUS augmin like complex subunit 6)
- HNRNPR (heterogeneous nuclear ribonucleoprotein R)
- ICE2 (interactor of little elongation complex ELL subunit 2)
- IREB2 (iron responsive element binding protein 2)
- KIF20B (kinesin family member 20B)
- KRIT1 (KRIT1 ankyrin repeat containing)
- KRR1 (KRR1 small subunit processome component)
- LUC7L2 (LUC7 like 2, pre-mRNA splicing factor)
- MATR3 (matrin 3)
- MMS22L (MMS22 like, DNA repair protein)
- MPHOSPH9 (M-phase phosphoprotein 9)
- MTREX (Mtr4 exosome RNA helicase)
- NAA15 (N-alpha-acetyltransferase 15, NatA auxiliary subunit)
- NAA25 (N-alpha-acetyltransferase 25, NatB auxiliary subunit)
- NEMF (nuclear export mediator factor)
- NIPBL (NIPBL cohesin loading factor)
- NOL8 (nucleolar protein 8)
- NOP58 (NOP58 ribonucleoprotein)
- NUP107 (nucleoporin 107)
- PAXBP1 (PAX3 and PAX7 binding protein 1)
- PDS5A (PDS5 cohesin associated factor A)
- PHF14 (PHD finger protein 14)
- PHF3 (PHD finger protein 3)
- PHIP (PHIP subunit of CUL4-Ring ligase complex)
- PNN (pinin, desmosome associated protein)
- PPIG (peptidylprolyl isomerase G)
- PPP1R12A (protein phosphatase 1 regulatory subunit 12A)
- PRP4K (pre-mRNA processing factor kinase PRP4K)
- PRPF39 (pre-mRNA processing factor 39)
- PRPF40A (pre-mRNA processing factor 40A)
- PRRC2C (proline rich coiled-coil 2C)
- PUS7L (pseudouridine synthase 7 like)
- RBBP6 (RB binding protein 6, ubiquitin ligase)
- RBM25 (RNA binding motif protein 25)
- RBM26 (RNA binding motif protein 26)
- RBM39 (RNA binding motif protein 39)
- RBM41 (RNA binding motif protein 41)
- RFC1 (replication factor C subunit 1)
- RIF1 (replication timing regulatory factor 1)
- ROCK1 (Rho associated coiled-coil containing protein kinase 1)
- RPAP3 (RNA polymerase II associated protein 3)
- RSRC2 (arginine and serine rich coiled-coil 2)
- SASS6 (SAS-6 centriolar assembly protein)
- SBNO1 (strawberry notch homolog 1)
- SCAF11 (SR-related CTD associated factor 11)
- SLTM (SAFB like transcription modulator)
- SMARCA5 (SNF2 related chromatin remodeling ATPase 5)
- SMC2 (structural maintenance of chromosomes 2)
- SMC3 (structural maintenance of chromosomes 3)
- SMC4 (structural maintenance of chromosomes 4)
- SMC5 (structural maintenance of chromosomes 5)
- SMC6 (structural maintenance of chromosomes 6)
- SPICE1 (spindle and centriole associated protein 1)
- SREK1 (splicing regulatory glutamic acid and lysine rich protein 1)
- SRSF10 (serine and arginine rich splicing factor 10)
- SRSF11 (serine and arginine rich splicing factor 11)
- SUZ12 (SUZ12 polycomb repressive complex 2 subunit)
- TAF2 (TATA-box binding protein associated factor 2)
- TCERG1 (transcription elongation regulator 1)
- THOC2 (THO complex subunit 2)
- TPR (translocated promoter region, nuclear basket protein)
- TRIM33 (tripartite motif containing 33)
- TRPM7 (transient receptor potential cation channel subfamily M member 7)
- U2SURP (U2 snRNP associated SURP domain containing)
- UPF2 (UPF2 regulator of nonsense mediated mRNA decay)
- UPF3B (UPF3B regulator of nonsense mediated mRNA decay)
- WRN (WRN RecQ like helicase)
- ZGRF1 (zinc finger GRF-type containing 1)
- ZNF207 (zinc finger protein 207)
- ZNF644 (zinc finger protein 644)
- ZZZ3 (zinc finger ZZ-type containing 3)

Set: X-linked intellectual disability-short stature-overweight syndrome ORPHA:457240
